Relations of Homo sapiens ZNF202 in curated interaction databases, through Pathway Commons

ZNF202 interacts with CARD10 (IntAct/BioGRID) [PMID 32296183]; CEP70 (IntAct/BioGRID) [PMID 32296183]; DSCAM (IntAct) [PMID 35914814]; EAF1 (IntAct/BioGRID) [PMID 32296183]; KRT40 (IntAct/BioGRID) [PMID 25416956, 32296183]; KRTAP10-3 (BioGRID) [PMID 25416956]; LMO4 (IntAct/BioGRID) [PMID 32296183]; MAD2L1BP (IntAct/BioGRID) [PMID 32296183]; MCC (IntAct/BioGRID) [PMID 32296183]; MEOX2 (BioGRID) [PMID 32296183]; MTIF3 (IntAct/BioGRID) [PMID 32296183]; MZF1 (BioGRID) [PMID 18472161]; NAA10 (IntAct/BioGRID) [PMID 32296183]; NAA11 (IntAct/BioGRID) [PMID 32296183]; PCBD1 (IntAct/BioGRID) [PMID 20211142]; PIGR (BioGRID) [PMID 34638806]; RCOR3 (IntAct/BioGRID) [PMID 28514442]; SCAND1 (IntAct/BioGRID/HPRD) [PMID 12444922, 20211142, 28514442, 33961781]; SCNM1 (IntAct/BioGRID) [PMID 32296183]; SEPHS1 (IntAct/BioGRID) [PMID 32296183]; SNX2 (IntAct/BioGRID) [PMID 21988832]; SSX2IP (IntAct/BioGRID) [PMID 32296183]; TK1 (IntAct/BioGRID) [PMID 28514442]; ZMYM2 (IntAct/BioGRID) [PMID 28514442, 33961781]; ZMYM3 (IntAct/BioGRID) [PMID 28514442, 33961781].
ZNF202 interacts with ZNF250 (IntAct/BioGRID) [PMID 32296183]; ZNF438 (IntAct/BioGRID) [PMID 32296183]; ZNF473 (IntAct/BioGRID/HPRD) [PMID 16189514]; ZNF835 (IntAct/BioGRID) [PMID 32296183]; ZNF837 (IntAct/BioGRID) [PMID 32296183]; ZSCAN20 (IntAct/BioGRID) [PMID 28514442].